# PAPD4

Organism: Homo sapiens
Source: miEAA, miRTarBase mature

microRNAs (28):
hsa-let-7e-5p, hsa-miR-130a-3p, hsa-miR-130b-3p, hsa-miR-139-5p, hsa-miR-1468-3p, hsa-miR-148a-3p, hsa-miR-148b-3p, hsa-miR-152-3p, hsa-miR-19a-3p, hsa-miR-19b-3p, hsa-miR-2116-3p, hsa-miR-301a-3p, hsa-miR-301b-3p, hsa-miR-3666, hsa-miR-374b-5p, hsa-miR-375-3p, hsa-miR-4295, hsa-miR-454-3p, hsa-miR-4698, hsa-miR-548aj-5p, hsa-miR-548aw, hsa-miR-548f-5p, hsa-miR-548g-5p, hsa-miR-548x-5p, hsa-miR-590-3p,
hsa-miR-615-3p, hsa-miR-7106-3p, hsa-miR-885-5p
